Relations of Homo sapiens PKN3 in MSigDB transcription factor motif sets, through Pathway Commons

PKN3 has its expression controlled by BACH2; ELK1; ETS2; FOXO4; HSF1; IRF7; JUN; LEF1; MAZ; NFE2; NFE2L2; SP1; STAT6.